Organism: Sus scrofa
Source: Gene Ontology annotations
Aspect: biological process
Evidence codes: IBA biological aspect of ancestor; IEA electronic annotation; ISS sequence or structural similarity

Genes annotated directly (2):
- BAG6 (BAG cochaperone 6): involved in, IEA; ISS
- KEAP1 (kelch like ECH associated protein 1): involved in, ISS; IEA

Genes annotated directly: involved in, IBA; IEA (25):
RNF25, RNF125, RNF8, RNF14, TTC3, MYLIP, RLIM, RNF167, MDM2, KLHL25, NEDD4L, RNF11, AREL1, AMFR, PSMD11, RBX1, ARIH2, CHFR, RNF144B, CUL7, NEDD4, ZNRF3, UBA6, RNF43, UBD

Genes annotated directly: involved in, IEA (140):
A0A286ZRB2, A0A287BGM8, A0A4X1V5P2, A0A5G2RAW8, A0A8W4FD34, ARRB1, ARRDC1, BAP1, BFAR, BTRC, CACUL1, CBL, CBLC, CNOT4, COP1, CUL1, CUL2, CUL3, CUL4A, CUL4B, CUL5, CYLD, DCST1, DTL, DTX3L,
EDEM1, F1RTE2, FBXO10, FBXO45, FBXW8, HACE1, HECTD1, HERC2, I3LMY9, KCMF1, KCTD6, KLHL15, KLHL22, KLHL8, LOC100515534, LOC100626328, LOC102165807, LOC110258488, MAGEF1, MIB1, MIB2, NPLOC4, NTAN1, NUB1, OS9,
PPP1R11, PSMA1, PSMA3, PSMA4, PSMA5, PSMA6, PSMA7, PSMA8, PSMC2, PSMF1, RBBP6, RNF146, RNF20, RNF34, SIAH1, SIAH2, SIAH3, SKP1, SKP2, SMURF1, SMURF2, SPSB1, SPSB2, SPSB3, SPSB4,
STUB1, SYVN1, TMEM129, TOPORS, TRIM25, TRIM32, TRIM58, TRIP12, UBE2C, UBE3A, UBR3, UBR4, UCHL1, UCHL3, UCHL5, UFD1, UHRF1, USP1, USP10, USP11, USP12, USP13, USP14, USP15, USP16,
USP18, USP19, USP2, USP20, USP21, USP22, USP24, USP25, USP27X, USP28, USP3, USP30, USP31, USP32, USP33, USP34, USP35, USP36, USP37, USP38, USP4, USP40, USP43, USP44, USP45,
USP46, USP47, USP48, USP50, USP51, USP53, USP54, USP7, USP8, USP9X, USPL1, WDR77, WWP1, WWP2, ZNRF4

Genes annotated directly: involved in, IBA (59):
A0A286ZL75, A0A286ZPA7, A0A287A3T5, A0A287ARH9, A0A4X1W2Y5, A0A8W4FRB3, ADRM1, ANAPC11, ANKIB1, ARIH1, ARK2N, CDC34, COPS3, ENC1, F1S6C0, HECW1, HECW2, HERC3, HERC4, HERC5, HERC6, HERPUD1, HUWE1, I3LKS5, LNX1,
NDFIP1, NDFIP2, PSMD13, PSMD3, RC3H1, RC3H2, RNF114, RNF144A, RNF151, RNF166, RNF19A, RNF19B, RNF215, RNF217, RNF26, RNF41, RNF6, TBC1D9B, TOLLIP, UBA1, UBE2D3, UBE2G2, UBE2H, UBE2L6, UBE2R2,
UBE2S, UBE3B, UBE3C, UBL7, UBQLN1, UBQLN2, UBQLN3, UBQLN4, UBQLNL

Genes annotated directly: involved in, IEA; IBA (9):
A0A4X1VK25, A0A8D0P6A0, A0A8W4FIM7, CUL9, LIMK2, RNF5, TRPC4AP, UBE4A, UBE4B

Further genes annotated to more specific terms (248):
A0A286ZRG3, A0A286ZS34, A0A286ZW56, A0A287AB25, A0A287AHD6, A0A8W4F7C7, AFG2B, AGAP3, AKIRIN2, AMBRA1, AMN1, ANAPC1, ANAPC10, ANAPC15, ANAPC16, ANAPC4, ANAPC5, ANAPC7, APPBP2, ARMC5, ARRB2, ASB1, ASB2, ASB9, ASCC2,
ASCC3, ATXN3, BIRC2, CCIN, CCNF, CDC16, CDC20, CDC20B, CDC23, CDC26, CHMP1A, CHMP2A, CHMP2B, CHMP4A, CHMP5, CHMP6, CRBN, CTNNB1, DCAF1, DCAF13, DTX1, DTX2, DTX3, DTX4, ECRG4,
ELOB, ERCC8, F1RI37, FAF2, FBXL13, FBXL15, FBXL16, FBXL17, FBXL18, FBXL19, FBXL2, FBXL21, FBXL22, FBXL3, FBXL5, FBXL7, FBXL8, FBXO11, FBXO17, FBXO22, FBXO28, FBXO3, FBXO31, FBXO38, FBXO39,
FBXO4, FBXO42, FBXO44, FBXO46, FBXO48, FBXO9, FBXW11, FBXW4, FBXW5, FBXW7, FEM1A, FEM1B, FEM1C, FZR1, GAN, GID4, GSK3A, HECTD3, IVNS1ABP, KAT5, KBTBD12, KBTBD2, KBTBD3, KBTBD6, KBTBD7,
KBTBD8, KCTD10, KCTD13, KCTD2, KCTD5, KIF14, KLHDC1, KLHDC10, KLHDC2, KLHDC3, KLHL10, KLHL12, KLHL18, KLHL2, KLHL20, KLHL21, KLHL23, KLHL24, KLHL26, KLHL28, KLHL29, KLHL30, KLHL32, KLHL35, KLHL36,
KLHL38, KLHL4, KLHL40, KLHL41, KLHL42, KLHL6, KLHL7, KLHL9, LOC100517101, LOC100517830, LOC100625127, LOC100737881, LOC100737926, LOC100739840, LOC102158088, LRRC58, LRRC75A, LTN1, MAEA, MARCHF6, MTA1, NCCRP1, NEMF, NFE2L2, NSFL1C,
OTUD7A, OTUD7B, PCNP, PELI1, PJA2, PLAA, PLEKHN1, PML, PRAME, PSMA2, PSMB1, PSMB11, PSMB2, PSMB3, PSMB4, PSMB7, PSMB8, PSMC1, PSMC3, PSMC4, PSMC5, PSMD1, PSMD14, PSMD2, PSMD4,
PSMD6, PSMD7, PSMD8, PTPN23, RAB40B, RAB40C, RAD23A, RAD23B, RANBP10, RANBP9, RBCK1, RIOK3, RMND5A, RMND5B, RNF10, RNF115, RNF122, RNF126, RNF139, RNF145, RNF181, RNF187, RNF216, RNF4, RNF7,
SHARPIN, SIRT2, SMAD6, SNF8, SOCS2, SOCS7, SPOP, SPOPL, STAM, TBX21, TNFAIP1, TNFAIP3, TRIM13, TRIM2, TRIM26, TRIM28, TRIM3, TRIM45, TRIM71, TRIM72, TRIP4, UBAP1, UBAP1L, UBE2A, UBE2W,
UBE3D, UBR1, UBR2, UBR5, UBXN11, UBXN2B, UBXN7, VCP, VPS25, VPS28, VPS36, VPS37A, VPS37B, VPS37C, VPS37D, VPS4A, VPS4B, WDR26, ZFAND2A, ZFAND2B, ZNF574, ZNRF2, ZRANB1

GO term: ubiquitin-dependent protein catabolic process
The chemical reactions and pathways resulting in the breakdown of a protein or peptide by hydrolysis of its peptide bonds, initiated by the covalent attachment of a ubiquitin group, or multiple ubiquitin groups, to the protein.
Identifier: GO:0006511
Synonyms: ubiquitin-dependent protein breakdown; ubiquitin-dependent protein catabolism; ubiquitin-dependent protein degradation; ubiquitin-dependent proteolysis
Parent terms: is a modification-dependent protein catabolic process
Child terms with annotated genes: proteasome-mediated ubiquitin-dependent protein catabolic process (290); ubiquitin-dependent protein catabolic process via the multivesicular body sorting pathway (23); protein deubiquitination involved in ubiquitin-dependent protein catabolic process (5)
